Organism: Sus scrofa
Source: Gene Ontology annotations
Aspect: biological process
Evidence codes: IBA biological aspect of ancestor; IEA electronic annotation

Genes annotated directly (5):
- FMN1 (formin 1): involved in, IBA
- FMN2 (formin 2): involved in, IEA
- SPIRE2 (spire type actin nucleation factor 2): involved in, IEA
- SPIRE1 (spire type actin nucleation factor 1): involved in, IEA
- WASL (WASP like actin nucleation promoting factor): involved in, IBA

GO term: formin-nucleated actin cable assembly
The aggregation, arrangement and bonding together of a set of components to form a formin-nucleated actin cable. A formin-nucleated actin cable is an actin filament bundle that consists of short filaments organized into bundles of uniform polarity, and is nucleated by formins.
Identifier: GO:0070649
Synonyms: formin-nucleated actin cable formation
Parent terms: is a parallel actin filament bundle assembly; is a formin-nucleated actin cable organization
